microRNA set: negative regulation of programmed cell death (GO:0043069)
Species: Rattus norvegicus
Database: miEAA, GO Annotations indirect mature

microRNAs (13):
rno-miR-124-3p, rno-miR-206-3p, rno-let-7d-5p, rno-miR-150-5p, rno-miR-34a-5p, rno-miR-203a-3p, rno-miR-29b-3p, rno-miR-29a-3p, rno-miR-376b-5p, rno-miR-34a-3p, rno-miR-10b-5p, rno-miR-193b-3p, rno-miR-134-5p
